Organism: Homo sapiens
Source: MSigDB 2026.2.Hs, Human Phenotype Ontology

Members (6):
DCLRE1C, ELANE, IKBKG, ITPR3, RAG1, RAG2

Gene list: HP_BACTEREMIA
Bacteremia. Presence of viable bacteria in the blood. []
Exact source: HP:0031864
